ADP-dependent NAD(P)H-hydrate dehydratase activity
Escherichia coli K-12, Gene Ontology annotations

Catalysis of the reaction: (6S)-6beta-hydroxy-1,4,5,6-tetrahydronicotinamide adenine dinucleotide + ADP = AMP + H+ + NAD(P)H + phosphate.

Identifier: GO:0052855
Synonyms: ADP-dependent H(4)NAD(P)OH dehydratase activity; ADP-dependent H4NAD(P)OH dehydratase activity
Parent terms: is a hydro-lyase activity
Aspect: molecular function
Evidence codes: IBA biological aspect of ancestor; IDA direct assay; IEA electronic annotation

Genes annotated directly (1):
- nnr (NAD(P)HX epimerase/NAD(P)HX dehydratase): enables, IDA PMID:21994945; IEA; IBA
